Organism: Homo sapiens
Source: Orphanet rare diseases and associated genes

Associated genes (1):
- BSCL2 (BSCL2 lipid droplet biogenesis associated, seipin): disease-causing germline mutation(s), PMID:14981520

Disease: Autosomal dominant spastic paraplegia type 17
A complex hereditary spastic paraplegia characterized by progressive spastic paraplegia, upper and lower limb muscle atrophy, hyperreflexia, extensor plantar responses, pes cavus and occasionally impaired vibration sense. Association with hand muscles amyotrophy typical.
Identifier: ORPHA:100998
Parent terms: is a Autosomal dominant distal hereditary motor neuropathy; is a Autosomal dominant complex spastic paraplegia
